Organism: Homo sapiens
Source: Probes & Drugs

Targets (5):
- AMPC: biochemical pActivity 5.6
- FTL (ferritin light chain): biochemical pActivity 4.6
- MAPT (microtubule associated protein tau): biochemical pActivity 4.75
- RAD51 (RAD51 recombinase): biochemical pActivity 4.75
- SMN1 (survival of motor neuron 1, telomeric): biochemical pActivity 7.5

Compound: WAY-298516
